Organism: Homo sapiens
Source: Harmonizome dataset HMDB Metabolites of Enzymes
Set type: metabolite
Association: protein-metabolite associations by manual literature curation
Measurement: association by literature curation

Genes (34):
- APOC3 (apolipoprotein C3)
- DGAT1 (diacylglycerol O-acyltransferase 1)
- APOB (apolipoprotein B)
- PNLIP (pancreatic lipase)
- CD36 (CD36 molecule (CD36 blood group))
- MOGAT2 (monoacylglycerol O-acyltransferase 2)
- LIPA (lipase A, lysosomal acid type)
- CES1 (carboxylesterase 1)
- PNLIPRP1 (pancreatic lipase related protein 1)
- DGAT2 (diacylglycerol O-acyltransferase 2)
- CPT1A (carnitine palmitoyltransferase 1A)
- LIPF (lipase F, gastric type)
- SLC27A1 (solute carrier family 27 member 1)
- CPT2 (carnitine palmitoyltransferase 2)
- APOA1 (apolipoprotein A1)
- MTTP (microsomal triglyceride transfer protein)
- MGLL (monoglyceride lipase)
- CETP (cholesteryl ester transfer protein)
- PNPLA4 (patatin like domain 4, phospholipase and triacylglycerol lipase)
- PNPLA3 (patatin like domain 3, 1-acylglycerol-3-phosphate O-acyltransferase)
- PNLIPRP2 (pancreatic lipase related protein 2 (gene/pseudogene))
- APOE (apolipoprotein E)
- APOA4 (apolipoprotein A4)
- PLB1 (phospholipase B1)
- P4HB (prolyl 4-hydroxylase subunit beta)
- APOA5 (apolipoprotein A5)
- LPL (lipoprotein lipase)
- LIPG (lipase G, endothelial type)
- LIPC (lipase C, hepatic type)
- LIPE (lipase E, hormone sensitive type)
- MOGAT3 (monoacylglycerol O-acyltransferase 3)
- CPT1B (carnitine palmitoyltransferase 1B)
- MOGAT1 (monoacylglycerol O-acyltransferase 1)
- CEL (carboxyl ester lipase)

Gene list: TG(22:1(13Z)/22:2(13Z,16Z)/22:5(4Z,7Z,10Z,13Z,16Z))
Link: http://www.hmdb.ca/metabolites/HMDB51757
